pyroptotic inflammatory response
Macaca mulatta, Gene Ontology annotations

A gasdermin-dependent inflammatory response that is associated with the generation of pyrogenic mediators such as IL-1beta and IL-18. Gasdermins are activated by caspase-1 or caspase-4/11, or by certain granzymes. In some, but not all cells, it can lead to pyroptotic programmed cell death.

Identifier: GO:0070269
Parent terms: is a inflammatory response
Child terms with annotated genes: pyroptotic cell death (4)
Aspect: biological process
Evidence codes: IBA biological aspect of ancestor; IEA electronic annotation

Genes annotated directly (2):
- CASP4 (caspase 4): involved in, IBA; IEA
- GSDMD (gasdermin D): involved in, IEA; IBA

Genes annotated directly: involved in, IBA (4):
GSDMA, NAIP, CASP5, GSDMC

Genes annotated directly: involved in, IEA (14):
AIM2, APIP, CASP3, CASP6, CASP7, CASP8, GSDME, GZMA, GZMB, IFI27, NLRC4, NLRP1, NLRP6, TRIM21

Further genes annotated to more specific terms (1):
- NINJ1 (ninjurin 1)
